piebaldism
Caenorhabditis elegans, Alliance of Genome Resources disease annotations

An integumentary system disease characterized by congenital absence of melanocytes in areas of the skin and hair that has material basis in heterozygous mutation in the KIT gene on chromosome 4q12.

Identifier: DOID:3263
Synonyms: cutaneous albinism; partial albinism; PBT; piebald trait
Parent terms: is a autosomal dominant disease; is a Albinism
Child terms with annotated genes: Griscelli syndrome (2)
Evidence codes: IEA electronic annotation

Associated genes (4):
- F59F5.3 (Protein kinase domain-containing protein): implicated via orthology, IEA based on KIT (Hsa)
- snai-1 (C2H2-type domain-containing protein): implicated via orthology, IEA based on SNAI2 (Hsa)
- ver-1 (Protein ver-1): implicated via orthology, IEA based on Kit (Mmu)
- ver-4 (Tyrosine-protein kinase receptor ver-4): implicated via orthology, IEA based on Kit (Mmu)

Further genes annotated to more specific terms (2):
aex-6, hum-2
